# Unusual mycobacterial infection

Organism: Homo sapiens
Source: Human Phenotype Ontology gene annotations

Increased susceptibility to mycobacterial infections as manifested by recurrent or severe/disseminated infection with mycobacterial organisms, including Mycobacterium tuberculosis, non-tuberculous mycobacteria (NTM), or BCG.

Genes with this phenotype in their diseases (1):
- IKBKG (inhibitor of nuclear factor kappa B kinase regulatory subunit gamma): ectodermal dysplasia and immunodeficiency 1 (OMIM:300291, 1/1)

Further genes annotated to more specific terms (80):
BRWD1, CCDC39, CCDC40, CCNO, CFAP221, CFAP298, CFAP300, CFAP74, CLXN, CYBB, DAW1, DCLRE1C, DNAAF1, DNAAF11, DNAAF19, DNAAF2, DNAAF3, DNAAF4, DNAAF5, DNAAF6, DNAH1, DNAH11, DNAH5, DNAH7, DNAH9,
DNAI1, DNAI2, DNAJB13, DNAL1, DOCK11, DRC1, DRC2, DRC4, FCGR3A, FOXJ1, GAS2L2, GATA2, HYDIN, IFNG, IFNGR1, IFNGR2, IL12B, IL12RB1, IRF1, IRF4, IRF8, ISG15, LRRC56, MAP3K14, MCIDAS,
MCTS1, NEK10, NFKBIA, NME5, NME8, ODAD1, ODAD2, ODAD3, ODAD4, OFD1, ORAI1, REL, RFX5, RORC, RPGR, RSPH1, RSPH3, RSPH4A, RSPH9, SPAG1, SPEF2, SPPL2A, STAT1, STK36, TBX21,
TTC12, TYK2, ZAP70, ZMYND10, ZNFX1

Identifier: HP:5210110
Synonyms: Unusual mycobacteriosis; Unusual susceptibility to mycobacterial infection
Parent terms: is a Unusual infection
Child terms with annotated genes: Recurrent mycobacterial infections (66); Non-tuberculous mycobacterial infection (3); BCG-associated disease (21)
